MP_ABNORMAL_SPLEEN_RED_PULP_MORPHOLOGY
Mus musculus, MSigDB 2026.2.Mm, Mammalian Phenotype Ontology

any structural anomaly of the parenchymatous tissue network of the spleen that consists of loose plates or cords (sinuses) infiltrated with red blood cells where most of the blood filtration occurs and degenerate erythrocytes are removed from the circulation

Exact source: MP:0002356

Members (105):
- Cebpb (CCAAT/enhancer binding protein beta)
- Ccne1 (cyclin E1)
- Ifng (interferon gamma)
- Sf3b1 (splicing factor 3b, subunit 1)
- Irf8 (interferon regulatory factor 8)
- Dcc (DCC netrin 1 receptor)
- Tnip1 (TNFAIP3 interacting protein 1)
- Tpi1 (triosephosphate isomerase 1)
- Lamp2 (lysosomal-associated membrane protein 2)
- Ggct (gamma-glutamyl cyclotransferase)
- Jak2 (Janus kinase 2)
- Rbl1 (RB transcriptional corepressor like 1)
- Spi1 (Spi-1 proto-oncogene)
- Stim1 (stromal interaction molecule 1)
- Asl (argininosuccinate lyase)
- Apcs (amyloid P component, serum)
- Mpig6b (megakaryocyte and platelet inhibitory receptor G6b)
- Ripk1 (receptor (TNFRSF)-interacting serine-threonine kinase 1)
- Pcsk1 (proprotein convertase subtilisin/kexin type 1)
- Prdx2 (peroxiredoxin 2)
- Ccr7 (C-C motif chemokine receptor 7)
- Col10a1 (collagen, type X, alpha 1)
- Relb (Relb proto-oncogene, NFKB subunit)
- Rassf5 (Ras association (RalGDS/AF-6) domain family member 5)
- Ptpn2 (protein tyrosine phosphatase, non-receptor type 2)
- Il10 (interleukin 10)
- Mitf (melanogenesis associated transcription factor)
- Tcirg1 (T cell, immune regulator 1, ATPase, H+ transporting, lysosomal V0 protein A3)
- Abcc4 (ATP-binding cassette, sub-family C member 4)
- Gstk1 (glutathione S-transferase kappa 1)
- Sh3bp2 (SH3-domain binding protein 2)
- Steap3 (STEAP family member 3)
- Lgals2 (lectin, galactose-binding, soluble 2)
- Lyn (Lyn proto-oncogene, Src family tyrosine kinase)
- Kif15 (kinesin family member 15)
- Dkc1 (dyskeratosis congenita 1, dyskerin)
- Pfdn1 (prefoldin 1)
- Nkx2-3 (NK2 homeobox 3)
- Prf1 (perforin 1 (pore forming protein))
- Pgm3 (phosphoglucomutase 3)
- Bcl2 (B cell leukemia/lymphoma 2)
- Bnip3l (BCL2/adenovirus E1B interacting protein 3-like)
- Chd2 (chromodomain helicase DNA binding protein 2)
- Myb (Myb proto-oncogene, transcription factor)
- Ncoa3 (nuclear receptor coactivator 3)
- Ikzf1 (IKAROS family zinc finger 1)
- Prkab1 (protein kinase, AMP-activated, beta 1 non-catalytic subunit)
- Cbl (Cbl proto-oncogene)
- Akap12 (A kinase anchor protein 12)
- Bcl3 (B cell leukemia/lymphoma 3)
- Fads2 (fatty acid desaturase 2)
- Nlrp3 (NLR family, pyrin domain containing 3)
- Vhl (von Hippel-Lindau tumor suppressor)
- Epb41 (erythrocyte membrane protein band 4.1)
- Itgb2 (integrin beta 2)
- Csf1 (colony stimulating factor 1 (macrophage))
- Cdkn2a (cyclin dependent kinase inhibitor 2A)
- Man2b1 (mannosidase 2, alpha B1)
- Cpox (coproporphyrinogen oxidase)
- Sell (selectin, lymphocyte)
- Bccip (BRCA2 and CDKN1A interacting protein)
- Tnf (tumor necrosis factor)
- Rassf2 (Ras association (RalGDS/AF-6) domain family member 2)
- Ltb (lymphotoxin B)
- B3gnt5 (UDP-GlcNAc:betaGal beta-1,3-N-acetylglucosaminyltransferase 5)
- Cacna1a (calcium channel, voltage-dependent, P/Q type, alpha 1A subunit)
- Phf20 (PHD finger protein 20)
- Trp53 (transformation related protein 53)
- Wipf1 (WAS/WASL interacting protein family, member 1)
- Zfpm1 (zinc finger protein, multitype 1)
- Nfkb2 (nuclear factor of kappa light polypeptide gene enhancer in B cells 2, p49/p100)
- Gata1 (GATA binding protein 1)
- Mybl1 (Myb proto-oncogene like 1)
- Gdnf (glial cell line derived neurotrophic factor)
- Ets1 (Ets proto-oncogene 1, transcription factor)
- Uros (uroporphyrinogen III synthase)
- Prkag1 (protein kinase, AMP-activated, gamma 1 non-catalytic subunit)
- Psmb10 (proteasome (prosome, macropain) subunit, beta type 10)
- Slc7a7 (solute carrier family 7 (cationic amino acid transporter, y+ system), member 7)
- Trib1 (tribbles pseudokinase 1)
- Asxl1 (ASXL transcriptional regulator 1)
- Ttc7 (tetratricopeptide repeat domain 7)
- Procr (protein C receptor, endothelial)
- Ggt1 (gamma-glutamyltransferase 1)
- Cdk6 (cyclin dependent kinase 6)
- Rasa3 (RAS p21 protein activator 3)
- Socs1 (suppressor of cytokine signaling 1)
- Hk1 (hexokinase 1)
- Slc4a4 (solute carrier family 4 (anion exchanger), member 4)
- Nabp2 (nucleic acid binding protein 2)
- Tpp2 (tripeptidyl peptidase II)
- Bmi1 (Bmi1 proto-oncogene, polycomb ring finger)
- Flt3 (FMS-like tyrosine kinase 3)
- Nmnat3 (nicotinamide nucleotide adenylyltransferase 3)
- Ahr (aryl-hydrocarbon receptor)
- Fzd9 (frizzled class receptor 9)
- Ptprc (protein tyrosine phosphatase receptor type C)
- Cd200 (CD200 molecule)
- Tnfsf11 (tumor necrosis factor (ligand) superfamily, member 11)
- Sptb (spectrin beta, erythrocytic)
- Sos1 (SOS Ras/Rac guanine nucleotide exchange factor 1)
- Alox15 (arachidonate 15-lipoxygenase)
- Il2 (interleukin 2)
- Abcc10 (ATP-binding cassette, sub-family C member 10)
- Foxp3 (forkhead box P3)
